Organism: Homo sapiens
Source: Harmonizome dataset GeneRIF Biological Term Annotations
Set type: biological term
Association: gene-biological term associations from literature-supported statements describing functions of genes
Measurement: association by literature curation

Genes (282):
ABCC1, ABCG1, ACKR2, ACSL3, ADAM12, ADGRE1, ADGRE3, ADIPOQ, ADORA2B, AGER, AHSG, AIP, AKR1B10, AKT1, ALB, ALOX15, ANGPTL4, ANKK1, ANXA2, APOE, APP, AR, ARNT, ASCL1, AURKA,
BCAR1, BCAR3, BCL2L1, BDNF, BECN1, BMX, BPI, BRAF, C3, C5AR2, CACNA1A, CADM1, CAMKK2, CASP3, CASP7, CASP9, CAV3, CCDC78, CCND2, CCNK, CD14, CD274, CD38, CD40, CD9,
CDC14B, CDH1, CDKN1A, CEBPB, CERKL, CHD8, CLEC16A, CNR1, COCH, COMT, CREB1, CRHR1, CRHR2, CRISP2, CRISP3, CRP, CSF1R, CSF2, CSF3, CTLA4, CXCL10, CXCL12, CYP2A6, CYSLTR1, DAOA,
DDIT3, DNMT1, DOCK2, DPAGT1, DRD2, DSG2, DTNBP1, EEF2K, EGFR, EIF2AK2, ENO2, ERBB2, ERBB3, ESR1, ESR2, EZR, FBN1, FGF18, FMO1, FOS, FOSB, FOSL1, FPR2, FTO, FYN,
FZR1, GATA1, GBP3, GCGR, GCK, GFI1, GFI1B, GH1, GHRL, GJB2, GNAS, GPR143, GSK3B, HBB, HBEGF, HDAC2, HDAC8, HGF, HIF1A, HIPK2, HK2, HLA-A, HLA-DRB1, HLA-G, HMGA2,
HNF4A, HNRNPA2B1, HPSE, HSPG2, HTR4, IGF1, IGF2R, IKBKB, IL12A, IL12B, IL15, IL1RN, IL4, IL6, IL7, ILK, INHBB, IRF7, ITGA4, ITGB1, ITPR1, JUN, KCNH7, KCNJ2, KIR3DL1,
KMT2A, LGALS1, LMNA, LRRK2, LYL1, MAP2K6, MAP3K7, MAPK1, MAPK14, MAPK3, MAPT, MC1R, MCL1, MCOLN3, MECP2, MET, MFN2, MIR101-1, MIR146A, MIR154, MIR21, MIR221, MIR31, MIR451A, MIRLET7G,
MKI67, MLH1, MLN, MMP3, MPDZ, MSH2, MTHFR, MUC1, MUC16, MX1, MYO1B, MYO1E, NAMPT, NCAM1, NEUROD1, NEUROG3, NFATC1, NFKB1, NLRP5, NODAL, NOS2, NOTCH1, NOTCH2, NR0B1, NT5C2,
NT5E, OCA2, OPRM1, ORAI1, ORAI2, ORAI3, P2RX7, P2RY12, PARP1, PAWR, PDGFRB, PF4, PGR, PICK1, PIK3CD, PLEKHA3, PLK1, PNPLA3, PON1, PPARG, PRDM2, PRNP, PRX, PSEN1, PTGS2,
PXN, QSOX1, RAB10, RAB11A, RAF1, RELA, RET, RNF213, ROCK1, RPS15A, RYR1, S100A10, S100A8, S100A9, SCARB1, SCN1A, SFTPC, SGMS2, SLA, SLC17A7, SLC22A6, SLC24A2, SLC44A2, SLC6A4, SLITRK1,
SLPI, SMN1, SOX3, SOX5, SOX9, SPART, SRC, SREBF1, SSTR1, STIM1, SYK, TAF1, TAF7, TCF7L2, TERT, TGFB1, TGM2, TIMP2, TLR2, TLR4, TNFRSF8, TNNT2, TOM1L1, TOP1, TP53,
TPH2, TSPY1, TXN, UGT1A1, VAV1, WNT4, ZFX

Gene list: prominent
